Organism: Mus musculus
Source: Alliance of Genome Resources disease annotations
Evidence codes: IEA electronic annotation; TAS traceable author statement

Associated genes (15):
- Vwf (Von Willebrand factor): marker via orthology, IEA based on VWF (Hsa)
- Apoe (apolipoprotein E): implicated via orthology, IEA based on APOE (Hsa)
- Apob (apolipoprotein B): marker via orthology, IEA based on APOB (Hsa)
- Serpine1 (serine (or cysteine) peptidase inhibitor, clade E, member 1): marker via orthology, IEA based on SERPINE1 (Hsa)
- Usf1 (upstream transcription factor 1): implicated via orthology, IEA based on USF1 (Hsa)
- Lipc (lipase C, hepatic type): implicated via orthology, IEA based on LIPC (Hsa)
- Hnf4a (hepatic nuclear factor 4, alpha): implicated via orthology, IEA based on HNF4A (Hsa)
- Apoc3 (apolipoprotein C-III): implicated via orthology, IEA based on APOC3 (Hsa)
- Apoa2 (apolipoprotein A-II): marker via orthology, IEA based on APOA2 (Hsa)
- Thbd (thrombomodulin): marker via orthology, IEA based on THBD (Hsa)
- Alpl (alkaline phosphatase, liver/bone/kidney): marker via orthology, IEA based on ALPL (Hsa)
- Lpl (lipoprotein lipase): implicated via orthology, IEA based on LPL (Hsa)
- Tlr2 (toll-like receptor 2): marker via orthology, IEA based on TLR2 (Hsa), Tlr2 (Rno)
- Tlr4 (toll-like receptor 4): marker via orthology, IEA based on TLR4 (Hsa), Tlr4 (Rno)
- Add1 (adducin 1): implicated via orthology, IEA based on ADD1 (Hsa)

Shown not to apply (1):
- Tnfrsf1b (tumor necrosis factor receptor superfamily, member 1b): not implicated, TAS (Tnfrsf1b<tm1Imx>) PMID:9551933

Disease: familial combined hyperlipidemia
A type of familial lipid metabolism disorder characterized by a variable pattern of elevated plasma CHOLESTEROL and/or TRIGLYCERIDES. Multiple genes on different chromosomes may be involved, such as the major late transcription factor (UPSTREAM STIMULATORY FACTORS) on CHROMOSOME 1.
Identifier: DOID:13809
Synonyms: familial combined hyperlipidemias; familial multiple lipoprotein-type hyperlipidemia; FCHL; hyperbetalipoproteinemia with prebetalipoproteinemia; HYPERLIPIDEMIA, FAMILIAL COMBINED, LPL RELATED; mixed hyperlipidaemia
Parent terms: is a familial hyperlipidemia
